ARPC1A (Homo sapiens): relations recorded in MSigDB transcription factor motif sets

ARPC1A has its expression controlled by ATP12A; E2F1; GTF3A; MEIS1; STAT1; TAL1; TCF3; TCF4.